Organism: Homo sapiens
Source: Harmonizome dataset GO Biological Process Annotations 2023
Set type: biological process
Association: gene-biological process associations from curated gene annotations
Measurement: association by literature curation

Genes (20):
- ANKRD34A (ankyrin repeat domain 34A)
- ANKRD34B (ankyrin repeat domain 34B)
- ANKRD34C (ankyrin repeat domain 34C)
- ASZ1 (ankyrin repeat, SAM and basic leucine zipper domain containing 1)
- DDX4 (DEAD-box helicase 4)
- EXD1 (exonuclease 3'-5' domain containing 1)
- FKBP6 (FKBP prolyl isomerase family member 6 (inactive))
- GPAT2 (glycerol-3-phosphate acyltransferase 2, mitochondrial)
- HENMT1 (HEN methyltransferase 1)
- MAEL (maelstrom spermatogenic transposon silencer)
- MOV10L1 (Mov10 like RNA helicase 1)
- PIWIL1 (piwi like RNA-mediated gene silencing 1)
- PIWIL4 (piwi like RNA-mediated gene silencing 4)
- PLD6 (phospholipase D family member 6)
- PNLDC1 (PARN like ribonuclease domain containing exonuclease 1)
- TDRD1 (tudor domain containing 1)
- TDRD12 (tudor domain containing 12)
- TDRD9 (tudor domain containing 9)
- TDRKH (tudor and KH domain containing)
- TEX15 (testis expressed 15, meiosis and synapsis associated)

Gene list: piRNA processing
The chemical reactions and pathways involving piRNAs, Piwi-associated RNAs, a class of 24- to 30-nucleotide RNA derived from repeat or complex DNA sequence elements and processed by a Dicer-independent mechanism. (Gene Ontology, GO_0034587)
Link: http://amigo.geneontology.org/amigo/term/GO_0034587
